Influenza A virus (A/Puerto Rico/8/1934(H1N1)) HA1 (gene: HA)
Homo sapiens, Enrichr library Virus-Host PPI P-HIPSTer 2020

Set type: human proteins that interact, or are predicted to interact, with a virus or viral protein
Resource: http://phipster.org/

Genes (44):
- APP (amyloid beta precursor protein)
- BAIAP2L1 (BAR/IMD domain containing adaptor protein 2 like 1)
- BRCA1 (BRCA1 DNA repair associated)
- CD101 (CD101 molecule)
- CD7 (CD7 molecule)
- CD8A (CD8 subunit alpha)
- CD8B (CD8 subunit beta)
- CTLA4 (cytotoxic T-lymphocyte associated protein 4)
- FN1 (fibronectin 1)
- GBP1 (guanylate binding protein 1)
- GBP2 (guanylate binding protein 2)
- GBP3 (guanylate binding protein 3)
- GBP4 (guanylate binding protein 4)
- GBP6 (guanylate binding protein family member 6)
- GRB2 (growth factor receptor bound protein 2)
- HAPLN1 (hyaluronan and proteoglycan link protein 1)
- IGSF3 (immunoglobulin superfamily member 3)
- IGSF8 (immunoglobulin superfamily member 8)
- IGSF9 (immunoglobulin superfamily member 9)
- LILRB1 (leukocyte immunoglobulin like receptor B1)
- MIS18BP1 (MIS18 binding protein 1)
- MPZ (myelin protein zero)
- MPZL1 (myelin protein zero like 1)
- MPZL3 (myelin protein zero like 3)
- MXRA8 (matrix remodeling associated 8)
- NOSTRIN (nitric oxide synthase trafficking)
- NPM1 (nucleophosmin 1)
- PLCB4 (phospholipase C beta 4)
- STAT3 (signal transducer and activator of transcription 3)
- STX2 (syntaxin 2)
- TPM4 (tropomyosin 4)
- TRGV3 (T cell receptor gamma variable 3)
- VARS1 (valyl-tRNA synthetase 1)
- VCAM1 (vascular cell adhesion molecule 1)
- VPREB3 (V-set pre-B cell surrogate light chain 3)
- VSIG4 (V-set and immunoglobulin domain containing 4)
- VSTM2B (V-set and transmembrane domain containing 2B)
- VSTM4 (V-set and transmembrane domain containing 4)
- YWHAB (tyrosine 3-monooxygenase/tryptophan 5-monooxygenase activation protein beta)
- YWHAE (tyrosine 3-monooxygenase/tryptophan 5-monooxygenase activation protein epsilon)
- YWHAG (tyrosine 3-monooxygenase/tryptophan 5-monooxygenase activation protein gamma)
- YWHAH (tyrosine 3-monooxygenase/tryptophan 5-monooxygenase activation protein eta)
- YWHAQ (tyrosine 3-monooxygenase/tryptophan 5-monooxygenase activation protein theta)
- YWHAZ (tyrosine 3-monooxygenase/tryptophan 5-monooxygenase activation protein zeta)
